Structure: 1st branchial arch (part 2 of 2)
Species: Mus musculus
Database: Alliance of Genome Resources curated wild-type expression
Identifier: EMAPA:16118
Parent terms: part of branchial arch
Child terms with annotated genes: 1st branchial groove (30); 1st branchial membrane (3); 1st branchial pouch (44); 1st branchial arch ectoderm (100); 1st branchial arch endoderm (23); 1st branchial arch mesenchyme (194); 1st branchial arch mandibular component (380); 1st branchial arch maxillary component (526); 1st branchial arch maxillary-mandibular groove (12)
Aspect: anatomical structure

Genes expressed here, continued:
- Nefm: (TS19, immunohistochemistry) PMID:21256960
- Nelfcd: (TS15, RNA in situ) PMID:20059953
- Nf1: (TS16, immunohistochemistry) PMID:8314000
- Nfatc1: (TS15, immunohistochemistry) PMID:28172997
- Nfatc4: (TS17, RNA in situ) PMID:20059953
- Nfia: (TS19, RNA in situ) PMID:9056636
- Nfib (nuclear factor I/B): (TS19, RNA in situ) PMID:20059953; (TS19, RNA in situ) PMID:9056636
- Nfic (nuclear factor I/C): (TS19, RNA in situ) PMID:9056636
- Nfix: (TS19, RNA in situ) PMID:9056636
- Nfkbib: (TS15, RNA in situ) PMID:20059953
- Nfya: (TS19, RNA in situ) PMID:20059953
- Nfyb: (TS17, RNA in situ) PMID:20059953; (TS19, RNA in situ) PMID:20059953; 1 more
- Ngfr: (TS13, immunohistochemistry) PMID:17241776; (TS15, immunohistochemistry) PMID:17241776
- Nkd2: (TS17, RNA in situ) PMID:17362910; (TS15, RNA in situ) PMID:17362910
- Nkx2-3: (TS15, RNA in situ) PMID:9142493
- Nkx3-2: (TS17, RNA in situ) PMID:9256352; (TS17, RNA in situ) PMID:14973294; 3 more
- Nme4: (TS15, RT-PCR) PMID:15703188; (TS17, RT-PCR) PMID:15703188
- Nnat: (TS13, RNA in situ) PMID:14613977; (TS15, RNA in situ) PMID:14613977
- Nog: (TS19, RNA in situ) PMID:11784076; (TS19, knock-in reporter) PMID:11784076; 2 more
- Nop2: (TS17, RNA in situ) PMID:20059953; (TS15, RNA in situ) PMID:20059953
- Notch1: (TS17, immunohistochemistry) PMID:17241776; (TS19, western) PMID:37573008; 8 more
- Notch2: (TS15, RNA in situ) PMID:8645602; (TS19, western) PMID:37573008; 1 more
- Nr0b1: (TS17, RNA in situ) PMID:20059953
- Nr1h3: (TS17, RNA in situ) PMID:20059953
- Nr1h4: (TS17, RNA in situ) PMID:20059953
- Nr1i2: (TS17, RNA in situ) PMID:20059953
- Nr2f1 (nuclear receptor subfamily 2, group F, member 1): (TS14, RNA in situ) PMID:15907456; (TS15, RNA in situ) PMID:15907456
- Nr2f2: (TS19, RNA in situ) PMID:20059953; (TS17, RNA in situ) PMID:20059953; 2 more
- Nr3c1: (TS19, RNA in situ) PMID:20059953; (TS17, RNA in situ) PMID:20059953
- Nrf1: (TS17, RNA in situ) PMID:20059953
- Nrg1: (TS17, RNA in situ) PMID:8643489
- Nrp1 (neuropilin 1): (TS17, RNA in situ) PMID:12950083
- Nsa2: (TS14, RNA in situ) PMID:14613977; (TS13, RNA in situ) PMID:14613977
- Nsmce3: (TS15, RNA in situ) PMID:20059953; (TS17, RNA in situ) PMID:20059953
- Nsun2: (TS17, RNA in situ) PMID:23816522; (TS15, RNA in situ) PMID:23816522
- Nsun3: (TS15, RNA in situ) PMID:23816522; (TS17, RNA in situ) PMID:23816522
- Nsun4: (TS17, RNA in situ) PMID:23816522; (TS15, RNA in situ) PMID:23816522
- Nsun5: (TS15, RNA in situ) PMID:23816522; (TS17, RNA in situ) PMID:23816522
- Nsun6: (TS15, RNA in situ) PMID:23816522; (TS17, RNA in situ) PMID:23816522
- Nsun7 (NOL1/NOP2/Sun domain family, member 7): (TS17, RNA in situ) PMID:23816522; (TS15, RNA in situ) PMID:23816522
- Ntf3: (TS15, knock-in reporter) PMID:8982156; (TS15, knock-in reporter) PMID:8922422
- Obox3: (TS15, RNA in situ) PMID:20059953
- Ofcc1: (TS16, RNA in situ) PMID:19766735
- Osr1: (TS19, RNA in situ) PMID:10473132; (TS17, RNA in situ) PMID:31340933; 2 more
- Osr2: (TS19, RNA in situ) PMID:20059953; (TS17, RNA in situ) PMID:31340933; 1 more
- Otulin (OTU deubiquitinase with linear linkage specificity): (TS19, RNA in situ) PMID:23708998; (TS16, RNA in situ) PMID:23708998
- Otx2: (TS12, RNA in situ) PMID:10529411; (TS14, knock-in reporter) PMID:7588062; 1 more
- P3h1: (TS19, RNA in situ) PMID:19652424
- P3h2: (TS19, RNA in situ) PMID:19652424
- P3h3: (TS19, RNA in situ) PMID:19652424; (TS15, RNA in situ) PMID:18798549; 1 more
- Pald1: (TS15, knock-in reporter) PMID:22354871
- Panx1: (TS19, RNA in situ) PMID:26453396; (TS17, RNA in situ) PMID:26453396; 1 more
- Papola: (TS15, RNA in situ) PMID:20059953; (TS17, RNA in situ) PMID:20059953
- Pax1: (TS13, RNA in situ) PMID:20230268
- Pax3: (TS19, immunohistochemistry) PMID:24290375; (TS19, RNA in situ) PMID:2022185; 1 more
- Pax7 (paired box 7): (TS17, RNA in situ) PMID:20059953
- Pax9: (TS19, RNA in situ) PMID:20059953
- Pbx2: (TS17, RNA in situ) PMID:20059953; (TS15, RNA in situ) PMID:20059953; 1 more
- Pbx3: (TS19, RNA in situ) PMID:16434237
- Pcgf3: (TS15, RNA in situ) PMID:20059953; (TS17, RNA in situ) PMID:20059953
- Pcsk1n: (TS18, immunohistochemistry) PMID:15018810
- Pcsk5: (TS19, RNA in situ) PMID:16354705; (TS17, RNA in situ) PMID:16354705
- Pdcd6ip: (TS17, RT-PCR) PMID:37573008; (TS19, RT-PCR) PMID:37573008; 4 more
- Pdgfa: (TS15, knock-in reporter) PMID:25166724
- Pdlim1: (TS17, RNA in situ) PMID:20059953; (TS15, RNA in situ) PMID:20059953; 1 more
- Pdlim4: (TS17, RNA in situ) PMID:20059953; (TS15, RNA in situ) PMID:20059953; 1 more
- Pecam1: (TS15, immunohistochemistry) PMID:31112709; (TS19, RNA in situ) PMID:32319178; 1 more
- Peg3: (TS15, RNA in situ) PMID:20059953; (TS17, RNA in situ) PMID:20059953; 2 more
- Pgap2: (TS15, knock-in reporter) PMID:31232685; (TS17, knock-in reporter) PMID:31232685; 1 more
- Phf1: (TS17, RNA in situ) PMID:20059953; (TS15, RNA in situ) PMID:20059953
- Phf12: (TS15, RNA in situ) PMID:20059953; (TS17, RNA in situ) PMID:20059953; 1 more
- Phf13: (TS17, RNA in situ) PMID:20059953; (TS15, RNA in situ) PMID:20059953; 1 more
- Phf5a: (TS15, RNA in situ) PMID:20059953; (TS19, RNA in situ) PMID:20059953; 1 more
- Phtf1: (TS17, RNA in situ) PMID:20059953; (TS19, RNA in situ) PMID:20059953; 1 more
- Pias1 (protein inhibitor of activated STAT 1): (TS17, RNA in situ) PMID:20059953; (TS19, RNA in situ) PMID:20059953; 1 more
- Pias2: (TS15, RNA in situ) PMID:20059953; (TS19, RNA in situ) PMID:20059953; 1 more
- Pias3: (TS19, RNA in situ) PMID:20059953
- Piga: (TS19, RNA in situ) PMID:31232685
- Pigp: (TS19, RNA in situ) PMID:31232685
- Pigu: (TS19, RNA in situ) PMID:31232685
- Pigx: (TS19, RNA in situ) PMID:31232685
- Pitx1: (TS14, RNA in situ) PMID:24650709; (TS15, RNA in situ) PMID:9186059; 8 more
- Pitx2 (paired-like homeodomain transcription factor 2): (TS15, RNA in situ) PMID:9708732; (TS19, knock-in reporter) PMID:17166778; 11 more
- Pknox1 (Pbx/knotted 1 homeobox): (TS17, RNA in situ) PMID:20059953; (TS19, RNA in situ) PMID:20059953; 1 more
- Pknox2: (TS19, RNA in situ) PMID:20059953
- Plagl1: (TS17, RNA in situ) PMID:21549111
- Plagl2: (TS15, RNA in situ) PMID:20059953
- Plcg1: (TS15, knock-in reporter) PMID:11744703
- Plod1: (TS13, RNA in situ) PMID:16996725
- Plod2: (TS13, RNA in situ) PMID:16996725
- Plod3: (TS13, RNA in situ) PMID:16996725
- Plrg1: (TS15, RNA in situ) PMID:20059953; (TS17, RNA in situ) PMID:20059953; 1 more
- Pml: (TS15, RNA in situ) PMID:20059953; (TS19, RNA in situ) PMID:20059953
- Polr2c: (TS15, RNA in situ) PMID:20059953
- Polr2e: (TS15, RNA in situ) PMID:20059953; (TS17, RNA in situ) PMID:20059953
- Polr2g: (TS15, RNA in situ) PMID:20059953; (TS17, RNA in situ) PMID:20059953; 1 more
- Polr2j: (TS15, RNA in situ) PMID:20059953; (TS17, RNA in situ) PMID:20059953
- Polr3d: (TS15, RNA in situ) PMID:20059953
- Polr3e: (TS15, RNA in situ) PMID:20059953
- Polr3k (polymerase (RNA) III (DNA directed) polypeptide K): (TS17, RNA in situ) PMID:20059953; (TS15, RNA in situ) PMID:20059953
- Postn: (TS17, RNA in situ) PMID:11335131; (TS15, immunohistochemistry) PMID:15042709
- Pou3f1: (TS17, RNA in situ) PMID:20059953; (TS19, RNA in situ) PMID:20059953; 1 more
- Pou3f3 (POU domain, class 3, transcription factor 3): (TS17, RNA in situ) PMID:31340933
- Ppm1g: (TS17, knock-in reporter) PMID:23723158
- Ppp1cb: (TS17, RNA in situ) PMID:31323436
- Ppp1r2: (TS16, RT-PCR) PMID:15778864
- Ppp2r1a: (TS15, RNA in situ) PMID:20059953
- Prdm1: (TS17, RNA in situ) PMID:20059953
- Prdm16: (TS19, RNA in situ) PMID:19853285; (TS17, RNA in situ) PMID:19853285
- Prkar1a: (TS17, RNA in situ) PMID:20059953
- Prkd1 (protein kinase D1): (TS17, RNA in situ) PMID:16377259; (TS15, RNA in situ) PMID:16377259
- Prmt1: (TS15, knock-in reporter) PMID:10848611
- Prox1: (TS15, RNA in situ) PMID:20059953; (TS19, immunohistochemistry) PMID:29877568; 3 more
- Prrx1: (TS15, knock-in reporter) PMID:9876178; (TS17, RNA in situ) PMID:11520673; 11 more
- Prrx2: (TS14, RNA in situ) PMID:7577675; (TS17, RNA in situ) PMID:15110048; 7 more
- Psmc3: (TS17, RNA in situ) PMID:20059953; (TS15, RNA in situ) PMID:20059953; 1 more
- Ptch1: (TS17, RNA in situ) PMID:9152005; (TS19, RNA in situ) PMID:15680353
- Ptk7: (TS15, RNA in situ) PMID:15019986
- Ptma: (TS17, RNA in situ) PMID:20059953; (TS15, RNA in situ) PMID:7851522
- Ptn: (TS17, RNA in situ) PMID:19833155
- Rab15 (RAB15, member RAS oncogene family): (TS17, RNA in situ) PMID:20059953
- Rai2: (TS19, RNA in situ) PMID:8314004
- Ralgapa1: (TS19, RNA in situ) PMID:12200424
- Ran (RAN, member RAS oncogene family): (TS13, RNA in situ) PMID:11900983
- Ranbp1: (TS16, RT-PCR) PMID:15778864
- Rapgef5: (TS17, RNA in situ) PMID:31163262
- Rarg (retinoic acid receptor, gamma): (TS13, RNA in situ) PMID:2161730; (TS14, RNA in situ) PMID:12588859; 4 more
- Rbm10: (TS15, RNA in situ) PMID:20451169; (TS17, RNA in situ) PMID:20451169; 1 more
- Rbm38: (TS19, RNA in situ) PMID:20059953
- Rbp1: (TS17, RNA in situ) PMID:1966045; (TS17, RNA in situ) PMID:15765518
- Rcor2: (TS19, RNA in situ) PMID:20059953; (TS17, RNA in situ) PMID:20059953; 1 more
- Rflnb: (TS15, RNA in situ) PMID:15661651
- Rhbdl3: (TS14, RNA in situ) PMID:11900977; (TS15, RNA in situ) PMID:11900977; 2 more
- Rhob: (TS15, RNA in situ) PMID:10906464
- Rian: (TS17, RNA in situ) PMID:19194500; (TS15, RNA in situ) PMID:19194500
- Robo1: (TS13, RNA in situ) PMID:10433822; (TS15, RNA in situ) PMID:10433822; 2 more
- Ror2: (TS17, RNA in situ) PMID:14745966
- Rps10: (TS15, RNA in situ) PMID:20059953; (TS17, RNA in situ) PMID:20059953; 1 more
- Rspo2: (TS15, RNA in situ) PMID:17035101
- Rttn: (TS15, knock-in reporter) PMID:11900971
- Runx1: (TS17, RNA in situ) PMID:7647375
- Runx2: (TS17, RNA in situ) PMID:11969258; (TS19, RNA in situ) PMID:9636074
- Ruvbl1: (TS19, RNA in situ) PMID:20059953; (TS17, RNA in situ) PMID:20059953; 1 more
- Ruvbl2: (TS15, RNA in situ) PMID:20059953; (TS17, RNA in situ) PMID:20059953; 1 more
- Rxrb (retinoid X receptor beta): (TS17, RNA in situ) PMID:20059953; (TS19, RNA in situ) PMID:20059953
- Rybp (RING1 and YY1 binding protein): (TS15, RNA in situ) PMID:10369680; (TS14, RNA in situ) PMID:10369680
- S1pr1: (TS19, RNA in situ) PMID:18924241
- S1pr2: (TS17, RNA in situ) PMID:18924241
- S1pr3: (TS15, RNA in situ) PMID:18924241; (TS17, RNA in situ) PMID:18924241
- S1pr4: (TS19, RNA in situ) PMID:18924241
- Sall1 (spalt like transcription factor 1): (TS17, RNA in situ) PMID:11231076
- Sall3 (spalt like transcription factor 3): (TS17, RNA in situ) PMID:20059953; (TS19, RNA in situ) PMID:20059953
- Sall4: (TS15, RNA in situ) PMID:20059953; (TS15, RNA in situ) PMID:30401915; 1 more
- Sap30: (TS17, RNA in situ) PMID:20059953
- Sart1: (TS15, RNA in situ) PMID:20059953
- Satb1 (special AT-rich sequence binding protein 1): (TS15, RNA in situ) PMID:20059953; (TS17, RNA in situ) PMID:20059953
- Satb2: (TS17, RNA in situ) PMID:21549111
- Scx: (TS17, RNA in situ) PMID:20059953
- Sema3a: (TS17, knock-in reporter) PMID:9331345
- Sema3f: (TS19, RNA in situ) PMID:11231073; (TS17, RNA in situ) PMID:11231073
- Septin2: (TS17, RT-PCR) PMID:15703188; (TS15, RT-PCR) PMID:15703188
- Septin9: (TS14, RNA in situ) PMID:12039034
- Sertad1: (TS17, RNA in situ) PMID:20059953; (TS15, RNA in situ) PMID:20059953
- Sertad2: (TS17, RNA in situ) PMID:20059953
- Set: (TS13, RNA in situ) PMID:15703188; (TS15, RNA in situ) PMID:15703188
- Sfn: (TS15, RNA in situ) PMID:14613977
- Sfrp2: (TS17, RNA in situ) PMID:9853965
- Sgk1: (TS15, RNA in situ) PMID:14613977; (TS13, RNA in situ) PMID:14613977; 1 more
- Sh3pxd2b: (TS17, RNA in situ) PMID:20059953; (TS19, RNA in situ) PMID:20059953; 1 more
- Shh: (TS19, RNA in situ) PMID:12941622; (TS15, RNA in situ) PMID:12397106; 1 more
- Shox2 (SHOX homeobox 2): (TS18, RNA in situ) PMID:10749976; (TS17, RNA in situ) PMID:18514492; 1 more
- Sim2: (TS17, RNA in situ) PMID:31340933
- Sirt3: (TS15, RNA in situ) PMID:20059953; (TS19, RNA in situ) PMID:20059953
- Six1: (TS19, RNA in situ) PMID:20059953; (TS17, RNA in situ) PMID:20059953
- Six2: (TS13, RNA in situ) PMID:18570229; (TS15, RNA in situ) PMID:7720577; 9 more
- Skil: (TS15, RNA in situ) PMID:20059953; (TS17, RNA in situ) PMID:8834472; 1 more
- Slc2a3: (TS16, RNA in situ) PMID:25892112; (TS14, RNA in situ) PMID:25892112
- Slc39a5: (TS15, RNA in situ) PMID:14613977
- Slit1: (TS13, RNA in situ) PMID:10433822; (TS14, RNA in situ) PMID:10433822; 1 more
- Slit3: (TS16, RNA in situ) PMID:10349621
- Slitrk6: (TS17, RNA in situ) PMID:14643680
- Smad1: (TS12, immunohistochemistry) PMID:19389368; (TS15, immunohistochemistry) PMID:19389368
- Smad2: (TS17, RNA in situ) PMID:20059953
- Smad5: (TS15, immunohistochemistry) PMID:19389368; (TS12, immunohistochemistry) PMID:19389368
- Smarca4: (TS17, RNA in situ) PMID:20059953; (TS15, RNA in situ) PMID:20059953
- Smarca5: (TS16, RT-PCR) PMID:15778864
- Smarcb1: (TS19, RNA in situ) PMID:11095756; (TS19, RNA in situ) PMID:20059953; 3 more
- Smarce1 (SWI/SNF related BAF chromatin remodeling complex subunit E1): (TS17, RNA in situ) PMID:20059953; (TS19, RNA in situ) PMID:20059953; 1 more
- Smn1 (survival motor neuron 1): (TS15, immunohistochemistry) PMID:19642194; (TS13, immunohistochemistry) PMID:19642194; 1 more
- Smyd1: (TS19, RNA in situ) PMID:20059953
- Snai1 (snail family zinc finger 1): (TS17, RNA in situ) PMID:20059953; (TS15, RNA in situ) PMID:17376812; 1 more
- Snai2: (TS15, RNA in situ) PMID:20059953; (TS17, RNA in situ) PMID:20059953; 1 more
- Snai3: (TS15, RNA in situ) PMID:20059953
- Snapc2: (TS15, RNA in situ) PMID:20059953
- Sncaip: (TS19, RNA in situ) PMID:20059953
- Snf8: (TS19, RT-PCR) PMID:37573008; (TS17, RT-PCR) PMID:37573008
- Snip1: (TS15, RNA in situ) PMID:20059953; (TS17, RNA in situ) PMID:20059953
- Snrpb: (TS15, RNA in situ) PMID:20059953; (TS17, RNA in situ) PMID:20059953
- Snw1: (TS17, RNA in situ) PMID:20059953; (TS15, RNA in situ) PMID:20059953
- Snx3 (sorting nexin 3): (TS15, RNA in situ) PMID:20817026
- Sod1: (TS16, RNA in situ) PMID:17786570; (TS17, RNA in situ) PMID:17786570
- Sod2: (TS15, RNA in situ) PMID:21710439
- Sox10: (TS13, RNA in situ) PMID:32098606; (TS17, RNA in situ) PMID:19414008; 1 more
- Sox11: (TS15, RNA in situ) PMID:9632656; (TS19, RNA in situ) PMID:9337129; 1 more
- Sox3: (TS16, RT-PCR) PMID:15778864
- Sox5: (TS17, RNA in situ) PMID:9755172
- Sox6 (SRY (sex determining region Y)-box 6): (TS19, RNA in situ) PMID:20059953; (TS17, RNA in situ) PMID:9755172; 1 more
- Sox8: (TS17, knock-in reporter) PMID:19638316
- Sox9: (TS17, immunohistochemistry) PMID:17241776; (TS19, immunohistochemistry) PMID:17241776; 7 more
- Sp3: (TS17, RNA in situ) PMID:20059953
- Sp6: (TS17, RNA in situ) PMID:20059953; (TS19, RNA in situ) PMID:14551215
- Sp8: (TS17, RNA in situ) PMID:20059953
- Sparcl1: (TS16, RNA in situ) PMID:9732554
- Spred2: (TS17, knock-in reporter) PMID:20882678; (TS15, knock-in reporter) PMID:20882678
- Spry1: (TS14, RNA in situ) PMID:20459789; (TS16, RNA in situ) PMID:20459789; 1 more
- Spry4: (TS14, knock-in reporter) PMID:29964027; (TS15, RNA in situ) PMID:29964027; 3 more
- Sqle: (TS17, RT-PCR) PMID:15703188; (TS15, RT-PCR) PMID:15703188
- Sqstm1: (TS17, RNA in situ) PMID:20059953; (TS15, RNA in situ) PMID:20059953
- Srebf2: (TS17, RNA in situ) PMID:20059953; (TS19, RNA in situ) PMID:20059953
- Srsf10: (TS19, RNA in situ) PMID:20059953; (TS17, RNA in situ) PMID:20059953; 1 more
- Ssbp2: (TS17, RNA in situ) PMID:20059953; (TS15, RNA in situ) PMID:20059953; 1 more
- Strap: (TS15, RNA in situ) PMID:20059953; (TS17, RNA in situ) PMID:20059953; 1 more
- Sub1: (TS15, RNA in situ) PMID:20059953; (TS19, RNA in situ) PMID:20059953; 1 more
- Suz12: (TS19, knock-in reporter) PMID:19535498; (TS17, knock-in reporter) PMID:19535498
- Tacc1: (TS16, immunohistochemistry) PMID:16496324
- Tacc3 (transforming, acidic coiled-coil containing protein 3): (TS19, RNA in situ) PMID:20059953; (TS17, RNA in situ) PMID:20059953; 1 more
- Taf1: (TS19, RNA in situ) PMID:20059953; (TS17, RNA in situ) PMID:20059953; 1 more
- Tango2: (TS16, RT-PCR) PMID:15778864
- Tardbp: (TS15, RNA in situ) PMID:20059953; (TS15, knock-in reporter) PMID:20040602; 1 more
- Tbx1: (TS16, RT-PCR) PMID:15778864; (TS15, RNA in situ) PMID:12223417; 1 more
- Tbx15: (TS17, RNA in situ) PMID:9693034; (TS19, RNA in situ) PMID:9693034; 1 more
- Tbx18: (TS19, RNA in situ) PMID:20059953
- Tbx2 (T-box 2): (TS15, RNA in situ) PMID:20059953; (TS17, RNA in situ) PMID:20059953; 2 more
- Tbx3: (TS17, RNA in situ) PMID:20059953; (TS15, RNA in situ) PMID:20059953
- Tcf12: (TS15, RNA in situ) PMID:20059953; (TS17, RNA in situ) PMID:20059953
- Tcf20: (TS16, RT-PCR) PMID:15778864
- Tcf21: (TS15, RNA in situ) PMID:20059953; (TS19, RNA in situ) PMID:20059953; 3 more
- Tcf3: (TS17, RNA in situ) PMID:20059953; (TS15, RNA in situ) PMID:20059953; 1 more
- Tcf4: (TS17, RNA in situ) PMID:20059953; (TS19, RNA in situ) PMID:20059953
- Tcf7: (TS15, RNA in situ) PMID:8223271; (TS15, RNA in situ) PMID:20059953; 2 more
- Tcf7l1: (TS15, RNA in situ) PMID:20059953
- Tcf7l2: (TS15, RNA in situ) PMID:19303461
- Tcof1: (TS15, RNA in situ) PMID:9158147; (TS14, RNA in situ) PMID:9158147; 2 more
- Tead2 (TEA domain family member 2): (TS17, RNA in situ) PMID:20059953; (TS19, RNA in situ) PMID:9502435; 1 more
- Tead3: (TS15, RNA in situ) PMID:20059953; (TS17, RNA in situ) PMID:20059953
- Tenm3: (TS17, RNA in situ) PMID:12915301
- Tenm4: (TS17, RNA in situ) PMID:12915301
- Tfam: (TS15, RNA in situ) PMID:20059953; (TS17, RNA in situ) PMID:20059953
- Tfap2a: (TS15, RNA in situ) PMID:10946068; (TS15, RNA in situ) PMID:9463359; 1 more
- Tfap2b: (TS17, RNA in situ) PMID:20059953
- Tfdp1: (TS15, RNA in situ) PMID:20059953
- Tfe3: (TS15, RNA in situ) PMID:20059953
- Tgfb1: (TS17, RNA in situ) PMID:1373953
- Tgfb1i1: (TS15, RNA in situ) PMID:20059953
- Tgfbr2: (TS12, RT-PCR) PMID:10446266
- Tgif1: (TS15, RNA in situ) PMID:16284942
- Thap12: (TS16, RT-PCR) PMID:15778864
- Thrap3: (TS15, RNA in situ) PMID:20059953
- Tial1: (TS15, RNA in situ) PMID:20059953; (TS17, RNA in situ) PMID:20059953
- Tle1: (TS15, RNA in situ) PMID:20059953; (TS17, RNA in situ) PMID:20059953
- Tle2: (TS19, RNA in situ) PMID:20059953
- Tle3: (TS15, RNA in situ) PMID:8645603; (TS15, RNA in situ) PMID:20059953; 2 more
- Tle4 (transducin-like enhancer of split 4): (TS17, RNA in situ) PMID:20059953
- Tlx1: (TS15, knock-in reporter) PMID:7555717; (TS15, RNA in situ); 7 more
- Tlx3 (T cell leukemia, homeobox 3): (TS17, RNA in situ) PMID:20059953; (TS15, RNA in situ) PMID:20059953
- Tmeff1: (TS13, RNA in situ) PMID:11025219
- Tnnc1: (TS18, RT-PCR) PMID:11201041
- Tob1: (TS17, RNA in situ) PMID:20059953
- Tox3 (TOX high mobility group box family member 3): (TS17, RNA in situ) PMID:20059953
- Tpi1: (TS17, RT-PCR) PMID:15703188; (TS15, RT-PCR) PMID:15703188
- Trerf1: (TS17, RNA in situ) PMID:20059953
- Trim28: (TS15, RNA in situ) PMID:14613977
- Trio (triple functional domain (PTPRF interacting)): (TS17, immunohistochemistry) PMID:33754063
- Trp53: (TS16, RT-PCR) PMID:15778864
- Trp63: (TS15, RNA in situ) PMID:20059953; (TS16, RNA in situ) PMID:21965674; 2 more
- Trps1: (TS17, RNA in situ) PMID:20059953; (TS15, RNA in situ) PMID:20059953; 1 more
- Tsc22d1: (TS15, RNA in situ) PMID:20059953; (TS17, RNA in situ) PMID:20059953
- Tshz1: (TS17, RNA in situ) PMID:17586487; (TS17, RNA in situ) PMID:20059953; 4 more
- Tspan6: (TS15, RT-PCR) PMID:15703188; (TS17, RT-PCR) PMID:15703188
- Ttll6: (TS14, RNA in situ) PMID:14613977
- Tubb3: (TS17, RT-PCR) PMID:37183792; (TS15, immunohistochemistry) PMID:26453396
- Twist1: (TS14, RNA in situ) PMID:7547472; (TS17, RNA in situ) PMID:19414008; 10 more
- Twist2: (TS15, RNA in situ) PMID:20059953; (TS17, RNA in situ) PMID:19414008; 2 more
- Twsg1: (TS17, knock-in reporter) PMID:19389368; (TS17, RNA in situ) PMID:15843411; 4 more
- Txnrd2: (TS16, RT-PCR) PMID:15778864
- Ube2e1: (TS17, RNA in situ) PMID:22783725
- Ubtf: (TS17, RNA in situ) PMID:20059953
- Ufd1 (ubiquitin recognition factor in ER-associated degradation 1): (TS17, RNA in situ) PMID:10625532; (TS15, RNA in situ) PMID:10024240; 1 more
- Uhrf1: (TS15, RNA in situ) PMID:20059953; (TS19, RNA in situ) PMID:20059953; 1 more
- Umps: (TS17, RNA in situ) PMID:22692683
- Uncx: (TS15, RNA in situ) PMID:9286595; (TS13, RNA in situ) PMID:9286595
- Usf1 (upstream transcription factor 1): (TS17, RNA in situ) PMID:20059953
- Vasn: (TS17, knock-in reporter) PMID:22426063; (TS17, RNA in situ) PMID:22426063; 2 more
- Vcan: (TS15, RNA in situ) PMID:9486530
- Vgll2: (TS13, RNA in situ) PMID:20230268; (TS13, RNA in situ) PMID:14516696; 5 more
- Vps25 (vacuolar protein sorting 25): (TS13, RNA in situ) PMID:37573008; (TS17, RT-PCR) PMID:37573008; 7 more
- Vps36: (TS13, RNA in situ) PMID:37573008; (TS17, RT-PCR) PMID:37573008; 4 more
- Vps37a: (TS19, RT-PCR) PMID:37573008; (TS15, RNA in situ) PMID:37573008; 4 more
- Vps4a: (TS19, western) PMID:37573008; (TS17, western) PMID:37573008; 4 more
- Vps72: (TS15, RNA in situ) PMID:20059953; (TS17, RNA in situ) PMID:20059953
- Vsx1: (TS17, RNA in situ) PMID:20059953
- Vta1: (TS19, western) PMID:37573008; (TS17, western) PMID:37573008
- Wfdc1: (TS19, RNA in situ) PMID:39947419
- Wnt10a (WNT family member 10A): (TS19, RNA in situ) PMID:18364260
- Wnt10b: (TS19, RNA in situ) PMID:18364260
- Wnt11: (TS17, RNA in situ) PMID:8951078; (TS19, RNA in situ) PMID:18364260
- Wnt2: (TS19, RNA in situ) PMID:18364260
- Wnt2b: (TS19, RNA in situ) PMID:18364260; (TS19, RNA in situ) PMID:11507767
- Wnt3: (TS19, RNA in situ) PMID:18364260
- Wnt4: (TS19, RNA in situ) PMID:18364260
- Wnt5a: (TS19, RNA in situ) PMID:18364260; (TS14, RNA in situ) PMID:10021340
- Wnt5b: (TS19, RNA in situ) PMID:18364260
- Wnt6: (TS19, RNA in situ) PMID:18364260
- Wnt7a: (TS19, RNA in situ) PMID:18364260
- Wnt7b (WNT family member 7B): (TS19, RNA in situ) PMID:18364260
- Wnt9b: (TS19, RNA in situ) PMID:18364260
- Wwtr1: (TS19, RNA in situ) PMID:20059953; (TS17, RNA in situ) PMID:20059953
- Xrcc6: (TS19, RNA in situ) PMID:20059953
- Ybx1: (TS15, RNA in situ) PMID:20059953; (TS17, RNA in situ) PMID:20059953
- Ybx3: (TS17, RNA in situ) PMID:20059953; (TS19, RNA in situ) PMID:20059953; 1 more
- Ywhae: (TS14, RNA in situ) PMID:14613977
- Yy1: (TS16, RNA in situ) PMID:11861914
- Zbtb16: (TS14, immunohistochemistry) PMID:7892256; (TS14, RNA in situ) PMID:7892256; 2 more
- Zbtb35 (zinc finger and BTB domain containing 35): (TS15, RNA in situ) PMID:12163020
- Zeb2: (TS17, RNA in situ) PMID:20059953; (TS19, RNA in situ) PMID:20059953
- Zfp105: (TS15, RNA in situ) PMID:20059953; (TS19, RNA in situ) PMID:20059953; 1 more
- Zfp146: (TS15, RNA in situ) PMID:20059953
- Zfp219: (TS15, RNA in situ) PMID:20059953; (TS17, RNA in situ) PMID:20059953
- Zfp281: (TS17, RNA in situ) PMID:20059953; (TS15, RNA in situ) PMID:20059953
- Zfp326: (TS15, RNA in situ) PMID:20059953; (TS19, RNA in situ) PMID:20059953; 1 more
- Zfp36l1: (TS17, RNA in situ) PMID:20059953; (TS15, RNA in situ) PMID:20059953
- Zfp385a: (TS17, RNA in situ) PMID:20059953
- Zfp398: (TS17, RNA in situ) PMID:20059953; (TS15, RNA in situ) PMID:20059953; 1 more
- Zfp410: (TS17, RNA in situ) PMID:20059953
- Zfp422: (TS14, RNA in situ) PMID:12489153
- Zfp423: (TS19, RNA in situ) PMID:20059953; (TS15, RNA in situ) PMID:20059953; 1 more
- Zfp462: (TS17, RNA in situ) PMID:17207666; (TS17, RNA in situ) PMID:17353115; 5 more
- Zfp521: (TS15, RNA in situ) PMID:20059953; (TS19, RNA in situ) PMID:20059953; 1 more
- Zfp692 (zinc finger protein 692): (TS19, RNA in situ) PMID:20059953; (TS17, RNA in situ) PMID:20059953
- Zfp775: (TS19, RNA in situ) PMID:20059953
- Zfp790: (TS19, RNA in situ) PMID:20059953; (TS17, RNA in situ) PMID:20059953
- Zfp871: (TS17, RNA in situ) PMID:20059953; (TS15, RNA in situ) PMID:20059953
- Zscan2: (TS17, RNA in situ) PMID:20059953
- Zyx: (TS15, RT-PCR) PMID:15703188; (TS17, RT-PCR) PMID:15703188

Further genes annotated to more specific terms (275):
AI606473, Akr1a1, Amigo2, Ankrd54, Ano1, Arhgap29, Axin2, B3gnt5, Bak1, Bambi, Bax, Bcl11b, Bin3, Bmp2, Bmp5, Bmpr2, Brdt, Casr, Ccbe1, Cct5, Cd44, Cdca4, Cdh11, Cdkn1a, Cdkn1c,
Celf1, Cks1b, Cldn6, Cndp2, Col3a1, Crim1, Csnk1d, Ctbp2, Ctnnb1, Cul5, Cux2, Cxcl14, Cxcr4, Daam1, Daam2, Dag1, Ddx1, Ddx21, Dkk2, Dkk3, Dlk1, Dmrt2, Dmrta2, Dmxl1, Dnaja1,
Dpp6, Dsc3, Dusp9, Eaf2, Ece1, Eda, Ehd1, Elk3, Epcam, Epha4, Ephb4, Erbb3, Ets1, Eya1, Eya4, Fam89b, Fancc, Fgf15, Fgf20, Fgf3, Fgf4, Fgfr1, Fgfr2, Fgfrl1, Fjx1,
Fn1, Foxe1, Foxf1, Foxf2, Foxj3, Foxl2, Foxn2, Foxo1, Frg1, Fzd2, Fzd6, Fzd9, Gabrp, Gata4, Gdf11, Gga2, Gli2, Glis1, Gpr137, Gpr50, Grb10, Grem1, Grk2, Hand2os1, Hexim1,
Hey1, Hmx3, Hoxa2, Hspa8, Htr2a, Htr2b, Htr2c, Ifitm3, Ihh, Il17rd, Ing5, Inhba, Irx6, Itgb5, Itm2a, Jag2, Kazald1, Kctd11, Kdm6b, Kif11, Kif13a, Klk1b4, Larp1, Limd1, Lin28a,
Lmf1, Lmo7, Lrba, Lrrfip2, Lzts2, Mafb, Maged1, Maged2, Map3k5, Mbnl2, Mbnl3, Memo1, Mid2, Mmp10, Mmp3, Msx1os, mt-Atp6, Mta1, Myh6, Myo1b, Nav2, Nbl1, Nbn, Ndnf, Nodal,
Npas2, Nr2e3, Nras, Nrp2, Nuak1, Nucleolin, Numa1, Olfm1, Orc2, Otx1, Pantr1, Paxip1, Pbx1, Pcdh19, Pclaf, Pcna, Pcsk6, Peg10, Pgk1, Phactr4, Pimreg, Pitrm1, Pkd1, Pla2g6, Plet1,
Plpp3, Podxl, Polr2b, Polr3h, Pou4f1, Ppp1r14b, Pqbp1, Prickle1, Prkar2a, Prtg, Pth1r, Ptprm, Rap2c, Rara, Rarb, Rbm24, Rfx5, Rgs5, Rhox4b, Rnf14, Rpl21, Rps6ka3, Rps6ka4, Rspo3, Rtl3,
Rxra, Scap, Scarb1, Scube3, Sdc1, Sec14l2, Sema3c, Sema3d, Sf3b4, Siah2, Sirt5, Sirt7, Slain2, Slc19a1, Slit2, Smad9, Smarca1, Smarcad1, Smo, Sorbs1, Sox12, Sox13, Sox17, Sox18, Sox2,
Sox4, Sox7, Sp5, Sp7, Specc1l, Spi1, Spry2, Srf, St18, Stra6, Sulf1, Sulf2, Tbx22, Tead1, Tes, Tfap2c, Tgfa, Tgfb2, Tgfb3, Timp1, Timp2, Tmem100, Tmsb10, Tmsb4x, Tor1aip2,
Traf4, Trappc1, Trim71, Tro, Trp53inp2, Tubb5, Vegfd, Vezf1, Vps26b, Wls, Wnt16, Wnt3a, Wnt8a, Yaf2, Yap1, Zbtb18, Zbtb7a, Zbtb9, Zfp24, Zfp282, Zfp324, Zfp503, Zfp704, Zmiz1, Zmiz2
